Organism: Mus musculus
Source: MSigDB 2026.2.Mm, Mammalian Phenotype Ontology

Members (80):
Zmynd11, Eya1, Runx2, Pdia6, Thra, Cir1, Abca5, Btbd3, Fgfr2, Hoxa5, Ret, Cmip, H13, Slc30a10, Atcay, Hoxa3, Serp1, Stk26, Slc5a5, Psph, Fas, Cav1, Wfs1, Lamtor4, Pax8,
Prlr, Rhobtb1, Fgf14, Fbxw9, Brd2, Men1, Crkl, Morc2a, Pax9, Ripply3, Wdhd1, Col4a2, Prop1, Duox2, Ctsb, Hnf4a, Thrb, Lrpap1, Mybphl, Sh3pxd2a, Setd5, Tg, Prrc2b, Hhex, Ccdc6,
Mogs, Pten, Cfap161, Tpo, Tcirg1, Fbln1, Nkx2-1, Csf1, Tshr, Ids, Fgf10, Syt1, Cga, Slc26a4, Ctsl, Tulp4, Foxe1, 4933434E20Rik, Ece1, Chtop, Manba, Chrd, Tbx1, Lhx3, Pax3,
Ap1g1, Mmp15, Slc26a7, Marveld2, Polb

Set: MP_ABNORMAL_THYROID_GLAND_MORPHOLOGY
any structural anomaly of the endocrine gland located in the front and to the sides of the upper part of the trachea and which secretes thyroid hormone and calcitonin
Exact source: MP:0000681
